Organism: Homo sapiens
Source: TFLink, small-scale evidence

Targets (3):
- CKM (creatine kinase, M-type): inferred by curator [TRRUST]; PMID 29087512, 20404088
- HBE1 (hemoglobin subunit epsilon 1): inferred by curator [TRRUST]; PMID 12621553, 29087512
- HBG1 (hemoglobin subunit gamma 1): inferred by curator [TRRUST]; PMID 12621553, 29087512

Transcription factor: KLF3 (KLF transcription factor 3)
